infantile cataract, skin abnormalities, glutamate excess, and impaired intellectual development
Homo sapiens, GenCC gene-disease validity submissions

Identifier: MONDO:0032685

Genes (1):
- GLS (glutaminase): moderate (autosomal dominant, Ambry Genetics); limited (autosomal dominant, ClinGen) PMID:12963351 PMID:30239721; limited (unknown, Labcorp Genetics (formerly Invitae)) PMID:26193622 PMID:30239721; strong (autosomal dominant, PanelApp Australia) PMID:30239721 PMID:30575854
